Set: retinal dehydrogenase activity
Species: Homo sapiens
Database: Harmonizome dataset GO Molecular Function Annotations
Description: Catalysis of the reaction: retinal + NAD+ + H2O = retinoate + NADH. Acts on both 11-trans and 13-cis forms of retinal. (Gene Ontology, GO_0001758)
Link: http://amigo.geneontology.org/amigo/term/GO:0001758
Set type: molecular function
Association: gene-molecular function associations from curated gene annotations
Measurement: association by literature curation

Genes (7):
- AKR1B10 (aldo-keto reductase family 1 member B10)
- AKR1C3 (aldo-keto reductase family 1 member C3)
- AKR1C4 (aldo-keto reductase family 1 member C4)
- ALDH1A1 (aldehyde dehydrogenase 1 family member A1)
- ALDH1A2 (aldehyde dehydrogenase 1 family member A2)
- ALDH1A3 (aldehyde dehydrogenase 1 family member A3)
- ALDH8A1 (aldehyde dehydrogenase 8 family member A1)
